beta,beta-carotene-9',10'-cleaving oxygenase activity
Homo sapiens, Gene Ontology annotations

Catalysis of the reaction: beta-carotene + O2 = 10'-apo-beta-carotenal + beta-ionone.

Identifier: GO:0102076
Parent terms: is a oxidoreductase activity, acting on single donors with incorporation of molecular oxygen, incorporation of two atoms of oxygen
Aspect: molecular function
Evidence codes: IEA electronic annotation; ISS sequence or structural similarity

Genes annotated directly (1):
- BCO2 (beta-carotene oxygenase 2): enables, IEA; ISS
